Liver Male 60-69
Homo sapiens, Enrichr library GTEx Tissues V8 2023

Set type: genes expressed above or below average in a tissue or tissue sample
Resource: https://gtexportal.org/home/

Up-regulated or higher (100):
ATF5, C8G, GCGR, APOA2, ABCG5, RBP4, AFM, INHBE, SLC28A1, HABP2, PROC, SLC22A25, KDM8, AMBP, GBP7, LIPC, SLC13A5, UPB1, SERPINA10, F12, F7, CYP4F2, PAH, A1CF, UROC1,
CPB2, CLDN14, A1BG, CYP4A22, APOA1, SLC22A7, APOC3, ITIH1, APOC4, HPD, SLC27A5, SMLR1, ANGPTL3, NAT2, SLC22A1, AGXT, ASGR1, F2, C4BPB, SLC22A9, C8A, LECT2, ABCC6, AKR1C4, F9,
CA5A, SLC25A47, ASGR2, NPC1L1, APOC2, F11, CYP2D6, GOLT1A, AHSG, SAA4, CFHR2, IGFALS, GCKR, VTN, NR1I3, ABCG8, CYP8B1, CPN2, C8B, SLC2A2, COLEC10, HPN, ACOT12, EXOC3L4, ALDH8A1,
APOC1, RDH16, CYP2D7, PLGLB2, HAO1, SLC17A2, ABCB4, HGFAC, CCL16, MAT1A, MASP2, LEAP2, MST1, APOA5, CYP2E1, KNG1, TFR2, APCS, SERPINF2, AMDHD1, GLTPD2, APOM, TTR, ANG, TMPRSS6
